# ZNF354C (zinc finger protein 354C)

Organism: Homo sapiens
Source: ChEA3 tissue library, cervix
Content: genes co-expressed with the factor in samples of this tissue

Co-expressed genes (300):
PCDHGC3, ELK3, EDNRA, CYYR1, CCDC8, ZNF879, ZSCAN23, SRPX, CYGB, NTM, ELOVL4, TRAM1L1, DKK1, PCDHGB5, PCDHA11, TBX18, ANTXR2, PCDHB6, EHD3, GPR176, PTHLH, CAMK2N1, FBXL21P, PCDHGC5, PCDHGA7,
MAGEE1, KCTD8, SYT1, TFPI2, AMIGO2, PCDHAC1, ZNF518B, EVC2, DZIP1, MAP4K4, ZNF658, MAP9, FAM3C, PRNP, FHOD3, B3GALNT1, LRATD1, RBM46, EVA1A, SLC66A1LP, MBOAT2, PLPPR5, GPR150, IL13RA2, DKK3,
ESM1, HS3ST3A1, SLC26A7, GRIP1, MCC, FAM3C2P, ZNF730, BEX2, PALM2AKAP2, WIF1, KATNAL1, TRPC1, ARL4C, RADX, ZNF658B, STEAP1, INPP4B, GALNT5, AKT3, EIF5A2, SMIM43, SPIN1, INSYN2B, RPL7AP28, FGF5,
DSTN, BNIP3P17, SGMS2, TWSG1, VSTM2L, CGGBP1, NT5E, ZNF491, ZFP28, ZNF606, MATN3, ZDHHC20, RP11-163O19.8, TCF7L1, PAK2, SGCB, TMBIM1, CNTN1, IL17D, ZNF878, NETO1, AP3S1, ALDH1A3, CCIN, TMX4,
DCBLD2, ARHGAP29, STEAP1B, SFTPD, CORO1C, MMP14, RAP2A, ZBTB38, RPSAP52, PKIA, HAS2, FST, RP11-810K23.10, HSD17B3, SCOC, WASF3, SH3BGRL2, SLC4A3, SNX18, CDC42EP5, MAP10, ADD1, TRNP1, ZNF732, EMP1,
APCDD1L, CNTNAP3P2, CPNE3, FLRT3, EFNB2, RAB18, CD109, OSBPL8, ANKRD50, RSPO4, HMGA2, SEPTIN2, RIPPLY2, CDH20, SRC, SPCS3, THBS1, RP11-478C6.6, HTR1B, MTMR6, QRFPR, SPTLC1, C18orf54, LRRC8C, KPNA3,
BEX1, ACVR1C, NHLRC1, RAB38, FRMD4A, BNC1, HERC3, KCNQ5, RAMP2, FLRT2, ARL6, IL20RA, MTND1P8, PTMA, LPAR1, GABRA5, FOXD1, KAT14, NET1, MTCO1P28, EIF4A2P1, GCNT1, PPP1R14C, BMPR2, CDHR1,
RPS26P4, CDH1, ADH5, ZNF625-ZNF20, ADGRF4, PSPC1P2, ZNF214, WDFY1, CAV1, GPAT2, EMB, COL22A1, S100A14, LRRC63, SORCS3, RASL11B, ARB2BP, ALCAM, ASIC2, ESX1, HEBP2, ITGA6, PRR18, PYGB, GJB2,
LAMC2, SOX9, NAA20, CCND2, RAG1, ZBED2, ZNF542P, SMOC2, CDH3, AIDA, SOX30, EXOC5, C12orf75, TMED7, RP11-529A4.7, PTBP3, LAMA3, CDC50B, RNF152, OR2W3, LCA5, ZNF287, RP11-402P6.12, RIN2, MYO1B,
VEGFC, ANKRD20A10P, FGFBP1, MMP16, ZFP36L1, BCRP4, GYG1P1, AC006116.27, TGFA, ZNF560, CCND1, ARRDC4, LHFPL6, KDF1, SLITRK6, PNLIPRP3, GALNT3, EPHB2, GNAQ, ETS1, YWHAQ, CTD-2623N2.3, ZNF726, TRAPPC6B, TSPYL5,
CYP24A1, AJAP1, PI4K2B, TLE1, KRT19P1, SERPINB7, L3MBTL3, RPL29P19, AC087762.1, B3GNT5, HMGA1P1, CDC42, CXorf49, CXorf49B, ELAVL2, KRT6A, SNAI2, UBE2Q2, MACROH2A2, PHEX, PGAP4, C1orf116, SYPL1, PTPRA, IFT52,
CAP1, C14orf39, ARF6, ZMYND11, NKX2-4, GAS6, RASA1, OVOL2, STK39, GCK, F3, PRDM8, COPS8, PPP2R5E, LHX1, MMP1, CDK15, CHMP3, ARSI, PSMC1P9, ARL2BP, CPNE4, CHMP2B, BMS1P13, EHBP1
